presynaptic membrane
Bos taurus, Gene Ontology annotations

A specialized area of membrane of the axon terminal that faces the plasma membrane of the neuron or muscle fiber with which the axon terminal establishes a synaptic junction; many synaptic junctions exhibit structural presynaptic characteristics, such as conical, electron-dense internal protrusions, that distinguish it from the remainder of the axon plasma membrane.

Identifier: GO:0042734
Synonyms: pre-synaptic membrane; presynaptic plasma membrane
Parent terms: is a synaptic membrane; part of presynapse
Child terms with annotated genes: presynaptic active zone membrane (16); extrinsic component of presynaptic membrane (1)
Aspect: cellular component
Evidence codes: IBA biological aspect of ancestor; IEA electronic annotation; ISS sequence or structural similarity

Genes annotated directly (9):
- KCTD8 (potassium channel tetramerization domain containing 8): is active in, IEA | located in, IEA
- SCRIB (scribble planar cell polarity protein): colocalizes with, IEA
- NRXN1 (neurexin 1): located in, IEA; ISS
- DRD2 (dopamine receptor D2): is active in, IBA; IEA
- EFNB3 (ephrin B3): is active in, IBA; IEA
- PDE2A (phosphodiesterase 2A): located in, ISS
- KCNH1 (potassium voltage-gated channel subfamily H member 1): located in, ISS; IEA
- GPR158 (G protein-coupled receptor 158): located in, ISS; IEA
- ADGRL1 (adhesion G protein-coupled receptor L1): located in, ISS; IEA

Genes annotated directly: is active in, IEA (24):
ANO2 GPR151 CNR1 NAPEPLD PTPRS RGS7BP FLRT2 CNTN1 ATP2B2 CNTN6 ANO1 PCDH17 CNTN5 KCNJ9 RAC1 KCNJ3 GLRA3 CADM3 ERBB2 HTR1B EPHB2 EPHA4 CHRNA4 RGS9

Genes annotated directly: located in, IEA (28):
- ADCY8 (adenylate cyclase 8)
- ATP2B1 (ATPase plasma membrane Ca2+ transporting 1)
- CHRNB2 (cholinergic receptor nicotinic beta 2 subunit)
- CNTNAP4 (contactin associated protein family member 4)
- DTNBP1 (dystrobrevin binding protein 1)
- FMR1 (Fragile X messenger ribonucleoprotein 1)
- GABBR1 (gamma-aminobutyric acid type B receptor subunit 1)
- GAD2 (glutamate decarboxylase 2)
- GRIK5 (glutamate ionotropic receptor kainate type subunit 5)
- GRIN2A (glutamate ionotropic receptor NMDA type subunit 2A)
- GRM7 (glutamate metabotropic receptor 7)
- IL31RA (interleukin 31 receptor A)
- KCNC2 (potassium voltage-gated channel subfamily C member 2)
- KCTD12 (potassium channel tetramerization domain containing 12)
- KCTD16 (potassium channel tetramerization domain containing 16)
- LRFN3 (leucine rich repeat and fibronectin type III domain containing 3)
- MPP4 (MAGUK p55 scaffold protein 4)
- NRXN2 (neurexin 2)
- NRXN3 (neurexin 3)
- OTOF (otoferlin)
- PCDH8 (protocadherin 8)
- PICK1 (protein interacting with PRKCA 1)
- SLC4A8 (solute carrier family 4 member 8)
- SYAP1 (synapse associated protein 1)
- SYP (synaptophysin)
- SYT7 (synaptotagmin 7)
- TENM2 (teneurin transmembrane protein 2)
- UNC13C (unc-13 homolog C)

Genes annotated directly: is active in, IBA | located in, IEA (4):
KCNC3, KCNC1, IGSF21, GRIK4

Genes annotated directly: is active in, IBA (4):
CHRNA7, EFNB2, SLC6A2, RIMS1

Further genes annotated to more specific terms (13):
- CACNA2D1 (calcium voltage-gated channel auxiliary subunit alpha2delta 1)
- NTNG2 (netrin G2)
- STX19 (syntaxin 19)
- NECTIN1 (nectin cell adhesion molecule 1)
- C1QB (complement C1q B chain)
- NTM (neurotrimin)
- HCN1 (hyperpolarization activated cyclic nucleotide gated potassium channel 1)
- STX1B (syntaxin 1B)
- CACNA1A (calcium voltage-gated channel subunit alpha1 A)
- CPLX3 (complexin 3)
- CACNA2D3 (calcium voltage-gated channel auxiliary subunit alpha2delta 3)
- LPAR2 (lysophosphatidic acid receptor 2)
- NTNG1 (netrin G1)
